Organism: Bos taurus
Source: Gene Ontology annotations
Aspect: biological process
Evidence codes: IBA biological aspect of ancestor; IEA electronic annotation

Genes annotated directly (1):
- SDHAF2 (succinate dehydrogenase complex assembly factor 2): involved in, IBA; IEA

Genes annotated directly: involved in, IBA (4):
- SDHD (succinate dehydrogenase complex subunit D)
- SDHC (succinate dehydrogenase complex subunit C)
- SDHA (succinate dehydrogenase complex flavoprotein subunit A)
- A0A3Q1M728

GO term: mitochondrial electron transport, succinate to ubiquinone
The transfer of electrons from succinate to ubiquinone that occurs during oxidative phosphorylation, mediated by the multisubunit enzyme known as complex II.
Identifier: GO:0006121
Synonyms: mitochondrial electron transport, succinate to coenzyme Q; oxidative phosphorylation, succinate to ubiquinone
Parent terms: is a aerobic electron transport chain; part of mitochondrial ATP synthesis coupled electron transport
